GO term: ATP-dependent activity
Species: Candida tropicalis MYA-3404
Database: Gene Ontology annotations
Description: A molecular function characterized by the coupling of ATP hydrolysis to other steps of a reaction mechanism to make the reaction energetically favorable, for example to catalyze a reaction or drive transport against a concentration gradient.
Identifier: GO:0140657
Synonyms: ATP hydrolysis-dependent activity; ATPase activity; ATPase activity, coupled; ATPase-dependent activity
Parent terms: is a molecular_function
Child terms with annotated genes: microtubule motor activity (9); ATP-dependent peptidase activity (2); helicase activity (70); ATP-dependent activity, acting on DNA (14); ubiquitin-like modifier activating enzyme activity (4); fatty acid ligase activity (1); ATP hydrolysis activity (43); ATPase-coupled transmembrane transporter activity (53); ATPase-coupled intramembrane lipid carrier activity (5)
Aspect: molecular function
Evidence codes: IEA electronic annotation

Genes annotated directly (1):
- CTRG_02669 (DNA-dependent ATPase): enables, IEA

Further genes annotated to more specific terms (161):
ISW2, ATP1, CTRG_01564, CTRG_01398, UBA1, CTRG_02970, DBP2, CTRG_02993, CTRG_03994, TIM17, CTRG_02576, VMA13, SWR1, SUV3, CTRG_00430, HCA4, PRP22, DBP8, CTRG_01117, SPB4, CTRG_03731, CTRG_02522, TOP1, CTRG_00638, TOP2,
CTRG_00802, CTRG_00840, CTRG_00456, RFC1, CTRG_01105, RVB2, TIF, KRE30, CTRG_02670, GCN20, RLI1, CTRG_02886, CTRG_03034, CTRG_00286, ATM1, MODF, CTRG_06082, TIM23, DHH1, CTRG_02336, CTRG_04991, CTRG_05269, PMA1, KIP2, CRP1,
CCC2, ADP1, CTRG_04113, CTRG_02518, CET1, CTRG_03209, CTRG_04987, CDR4, KAR3, CTRG_05902, PMR1, DED1, KIP1, MSS116, CTRG_04792, MDN1, CTRG_00121, FAA4, CTRG_04789, DBP5, DBP3, CTRG_02606, CTRG_01910, VMA4, CTRG_02179,
CTRG_05023, CTRG_04676, CTRG_02620, CTRG_02082, CTRG_02517, SKI2, CTRG_02081, CTRG_02798, CTRG_02653, CTRG_03526, ELF1, CTRG_04696, HMI1, CTRG_05135, CTRG_03763, MPH1, YOR1, CTRG_02526, PIM1, CTRG_04604, KIP3, VMA7, CTRG_05626, RAD16, TIM44,
SNF2, ATP2, RAD3, CTRG_01205, CAF16, FAL1, CTRG_04156, HST6, KIP4, CTRG_02434, SNQ2, CEF3, CTRG_05883, CTRG_01745, CHR1, CTRG_02138, CDR2, PRP5, DBP7, ATP3, UBA2, CTRG_05022, CTRG_00522, SGS1, ROA1,
MDL1, RDH54, CTRG_03773, CTRG_02609, PIF1, RAD57, CTRG_03681, RAD51, ATP16, NAM7, CTRG_05498, MSI3, RAD54, PXA2, CTRG_01943, CTRG_02807, CTRG_02428, CTRG_05689, PXA1, CTRG_01598, PMC1, SEN1, SUB2, ENA2, MDR1,
MDL2, DLH1, HAS1, MAK5, CTRG_03126, CTRG_03204, VMA8, CTRG_02156, CTRG_02323, TOM7, CTRG_05680
